enoyl-[acyl-carrier-protein] reductase (NADH) activity
Candidozyma auris, Gene Ontology annotations

Catalysis of the reaction: a 2,3-saturated acyl-[ACP] + NAD+ = a (2E)-enoyl-[ACP] + H+ + NADH.

Identifier: GO:0004318
Parent terms: is a enoyl-[acyl-carrier-protein] reductase [NAD(P)H] activity
Aspect: molecular function
Evidence codes: IEA electronic annotation

Genes annotated directly (2):
- B9J08_001296: enables, IEA
- CJI97_001309: enables, IEA
